Organism: Homo sapiens
Source: Harmonizome
Sets of proteins targeted by drugs by data aggregation

## TLC-388
Genes: TOP1

## Α-MANGOSTIN DERIVATIVE 4E
Genes: PDE4D

## TTC-352
Genes: ESR1

## BENDROFLUMETHIAZIDE
A sulfonamide consisting of 7-sulfamoyl-3,4-dihydro-2H-1,2,4-benzothiadiazine 1,1-dioxide in which the hydrogen at position 6 is substituted by a trifluoromethyl group and that at position 3 is substituted by a benzyl group. (Chemical Entities of Biological Interest Ontology, CHEBI_3013)
Genes: SLC12A3, SLC12A1

## 2-BROMO-LSD
Genes: HTR7

## IVACAFTOR
Genes: SLC26A9, CFTR, HTR2C

## SI-10
Genes: NCOA3

## NONOXYNOL-9
Genes: CYP3A4

## NEUROTENSIN
A polypeptide that has formula C78H121N21O20. (Chemical Entities of Biological Interest Ontology, CHEBI_7542)
Genes: NTSR2, NTSR1

## GOSSYPOL ACETIC ACID
Genes: CGB5

## CYCRIMINE HYDROCHLORIDE
Genes: CHRM1

## MS154
Genes: EGFR

## COMPOUND 27 [PMID: 29775310]
Genes: MAPK1

## PF-4840154
Genes: TRPA1

## PROBE 1.1 [PMID: 24187130]
Genes: OPRK1

## ABICIPAR PEGOL
Genes: VEGFA, FLT1, KDR

## NEUROPEPTIDE B-23
Genes: NPBWR2

## PITAVASTATIN MAGNESIUM
Genes: HMGCR

## VX-150
Genes: SCN10A

## PRIDINOL
Genes: CYP2D6

## SPHINGOSINE
A sphing-4-enine in which the double bond is trans. (Chemical Entities of Biological Interest Ontology, CHEBI_16393)
Genes: PCYT1B, TRPM3, UBE2N

## VITAMIN E ACETATE
Genes: MPO, CXCL8

## ABT-510
Genes: CD36, CD47, THBS1

## ABIRATERONE-C6 OXIME
Genes: CYP21A2, CYP17A1

## [LEU31,PRO34]NPY
Genes: NPY4R, NPY1R, NPY2R

## [D-LYS6]GNRH-II
Genes: GNRHR

## DTS-201
Genes: TOP2A

## COMPOUND R-(-)-5F [PMID: 22607879]
Genes: FPR1, FPR2

## IBC 293
Genes: HCAR3

## MILADEMETAN TOSYLATE
Genes: MDM2


Collection: DGIdb Drug Targets 2026
